Organism: Homo sapiens
Source: Enrichr library DepMap WG CRISPR Screens Sanger CellLines 2019
Set type: genes whose CRISPR knockout reduces the fitness of a cancer cell line
Resource: https://depmap.org/

Genes (403):
ACIN1, ACTB, ACTR3C, ACTR8, ADH6, AIRIM, AKR1D1, AKTIP, AMD1, ANAPC15, ANKRD49, ANP32B, AP3S1, ARFRP1, ARHGAP11A, ARHGEF35, ARMC10, ASCC3, ASNS, ATL2, ATP5F1B, ATP5MGL, ATP5MK, ATP5PB, ATP5PD,
ATP5PF, ATP5PO, AZI2, BAK1, BDP1, BIRC6, BMI1, BNIP3, BOLA3, BPNT2, BPTF, BTAF1, C12orf75, C8orf44, C9orf85, CAB39, CACYBP, CAD, CBX3, CCDC90B, CCNC, CCNG1, CEND1, CENPT, CEP350,
CEP55, CFL1, CHCHD3, CIAO2A, CKS2, CLASRP, CMTR1, CNTNAP3B, COX20, COX6C, COX7C, CRLS1, CS, CTAGE9, CTNNB1, CTPS1, CTU1, CTU2, CYCS, DAP, DAZAP1, DCTN4, DDX51, DEFB103B, DEFB129,
DELEC1, DHPS, DNAAF10, DNAJA1, DNAJC11, DNLZ, DPCD, DPY19L4, DSTN, DZIP3, E2F3, EEF1G, ELF2, ELL2, ELOF1, ELP2, ELP5, ELP6, EMB, EMC3, EMC7, EML2-AS1, EP400, ERGIC2, ERLN,
ESCO2, EXOC5, EXOC8, EXOSC1, FAM185A, FAM204A, FAM25A, FAM50A, FAR2, FBLIM1, FBXO42, FNBP4, FNTB, FZR1, GATB, GCSH, GFER, GFM1, GLRX, GLRX5, GNAQ, GNG5, GOLT1B, GOT2, GPX4,
GRK4, GTF2H2, GTF3C3, GTF3C4, GTF3C5, GTSE1, H2BC18, H2BC21, H2BC5, HBS1L, HEATR3, HEPN1, HMGN5, HSBP1, HSCB, HSD17B7, HUS1, HYDIN, ID2, IFNGR1, IGLON5, IMMT, ING3, INO80B, INTS12,
ISCA1, ISY1-RAB43, JTB, KANSL1, KAT7, KCTD9, KDSR, KIAA1143, KIAA2013, KLF5, KRABD4, KRAS, KRTAP12-4, KRTAP4-8, KRTAP5-8, LAGE3, LAMTOR1, LCE2B, LGI1, LGSN, LIAS, LIMS4, LLPH, LSM12, LYRM2,
MAD2L1BP, MARS2, MCPH1, MCTS1, ME2, MED12, MED19, METAP1, MIOS, MLST8, MMGT1, MMS19, MOCS3, MORF4L1, MPHOSPH6, MPPE1, MRPL14, MRPL15, MRPL16, MRPL21, MRPL27, MRPL28, MRPL32, MRPL35, MRPL38,
MRPL4, MRPL41, MRPL42, MRPL43, MRPL45, MRPL46, MRPL47, MRPL48, MRPL50, MRPL54, MRPL57, MRPL58, MRPS22, MRPS25, MRPS6, MT1H, MTRF1L, MVD, MYBL2, MYH9, MYL12A, NAMPT, NARS2, NDOR1, NDUFA11,
NDUFA5, NDUFA6, NDUFA8, NDUFAB1, NDUFAF1, NDUFS2, NELFE, NIT2, NMT1, NOC4L, NOL11, NOP53, NRBF2, NXF1, NXT1, OCIAD1, OIP5, OTUD4, PALS2, PDCL2, PDE6H, PELO, PFDN1, PGAM1, PGK1,
PIK3C3, PIK3CB, PIN1, PIN4, POLR1E, POLR1G, POLR3G, PPA2, PPP1R15B, PPP4R2, PPP4R3A, PRAC1, PRDX3, PRKACA, PRPF39, PTGES3, PTMA, QRSL1, RAB10, RAB28, RB1CC1, RBM10, RBM48, RCN1, RDM1,
RFC1, RFK, RGS13, RIC1, RLIM, RPL22L1, RPL26L1, RPL29, RPN2, RPRD1B, RPUSD4, RRAGA, RTCB, RTEL1, RTRAF, RTTN, S100A7A, SARS2, SASS6, SCAP, SDHB, SDHD, SHQ1, SINHCAF, SKA3,
SKIC2, SLC20A1, SLC25A26, SLC25A33, SLC25A38, SLC25A41, SLC25A5, SLC2A1, SLC30A9, SMS, SNAP23, SNRPC, SPIC, SPRR2G, SRP72, ST3GAL1, STK3, STRADB, STX5, SUCLA2, SUMO2, SUPT4H1, SUZ12, TACC3, TADA2B,
TAF2, TAF8, TAMM41, TAS2R19, TBC1D31, TCEAL7, TFAM, TFDP1, THG1L, TIMM17A, TIMM22, TLK1, TLK2, TMEM230, TMEM258, TMEM50B, TOMM20, TPRKB, TPTE2, TRAPPC13, TRIM37, TRIP13, TRMT10A, TRMT6, TRNAU1AP,
TRPM7, TTC4, TUBE1, TUFM, TVP23C, TWF1, UBA6, UBE2S, UBE3D, UQCRB, UQCRC2, UQCRQ, URM1, UROD, USP7, USP9X, VMA22, VNN2, VPS29, VPS35, VTI1B, WAC, WAPL, WBP1, WDR24,
WDR46, WDR74, WFDC13, WFDC6, WFDC9, WRN, XAGE3, XRN1, YES1, YIPF5, YME1L1, YWHAE, YWHAZ, YY1, ZMAT5, ZNF107, ZNF141, ZNF285, ZNF519, ZNF559, ZNF658, ZNF681, ZNF705D, ZNF730, ZNF736,
ZNF91, ZNHIT6, ZRSR2

Gene set: LoVo
